BAZ2A (bromodomain adjacent to zinc finger domain 2A)
Homo sapiens, ChEA3 tissue library, adipose

Content: genes co-expressed with the factor in samples of this tissue

Co-expressed genes (300):
TMEM63A, SRRM2, SMARCC2, TNRC6A, SNRNP200, GPATCH8, WASF2, ZNF592, KDM3B, STAG3, POGZ, KDM2A, GSE1, CTNND1, WASH5P, STARD9, MLLT6, ARHGAP17, MED12, HIP1, BICRAL, NUP214, EPAS1, DAAM2, UBAP1L,
STAG3L5P, WNK1, RBMS2, PHLDB1, SIN3A, ASXL1, GARRE1, PHF2, ZNF142, NPIPB4, CCDC88C, PRRC2B, KANSL3, ZNF366, SHROOM4, RERE, DCAF5, ERICH1, DNHD1, IKBKB, CFLAR, NPIPB5, SPEN, ATXN1L, ARHGEF7,
SETD5, SP1, FRMD4A, NCBP3, TENT4A, PPP1R12B, TNS1, KANSL1, SFSWAP, PTPRM, EEF2K, KIAA1671, SRCAP, KMT2D, AP000347.2, NLRP1, NOL4L, PCDH1, NR2C2, EP400P1, HECTD4, TRIM66, AFF1, JMJD7-PLA2G4B, FYCO1,
GABRE, ACIN1, CREBBP, KLHL3, ECE1, GON4L, SHE, ITPKB, KMT2E, PIK3C2B, EP300, MAGI1, MARF1, GATAD2B, SRRM1, PPP1R13B, ABLIM1, MAP4, DIP2A, MEF2D, PHACTR4, MAML1, TRPV1, TNS2, POLR2A,
SETD1B, MAN2A2, SNX1, INTS3, DOCK9, PTPRB, RALGAPA2, CDC42BPB, GIT2, KIAA1217, NCOA1, SUN1, PLCG1, MLXIP, SIK2, DENND11, FGD5, NUMA1, NOTCH4, SYNRG, TTLL3, RAPGEF3, SECISBP2, LAMA3, CEP68,
SEC14L1, UVSSA, TANC1, TACC1, VWF, KLF8, MICAL3, ARHGAP31, BRD2, SASH1, STAG3L3, SMARCA2, DCHS1, DNAAF9, SMG7, ARID1A, SZT2, EZH1, MAU2, DDX17, KHNYN, NSUN5P1, CTDSP2, PRPF8, AFDN,
MYO5C, EPB41L2, PLEKHM1P1, HPS4, SLC9A8, MRTFB, ENOSF1, AKNA, SEC31B, MPRIP, KAT6A, NKTR, KCNC4, TAF8, PHF21A, RBPMS, BTNL9, ZNF532, ECHDC2, CPSF7, ZNF621, MCM3AP, WDFY2, MDC1, TLN1,
NSD3, FNBP4, CDS2, TEP1, MT-ND5, DIDO1, LARP4B, TGOLN2, TJP1, L3MBTL1, GAB2, FAM193A, LARP1, GABBR1, MDM4, TNRC6C, PTPRF, CASP10, SOX13, ZNF704, KALRN, C2CD2, RABL2A, ADD1, GPR17,
PROSER1, ITSN1, SEMA6A, GPRASP1, NCOA6, SYNJ1, NHSL2, PHC1, WIPF2, TRMT10B, POM121, CRTC3, ABLIM3, RBM28, OGA, ZXDC, ATF7IP, PLXNA4, ARPIN, PML, PPP1R3E, YLPM1, AQP7, PER3, KMT2A,
RBM33, FOXJ3, FAM120B, EP400, MYO1C, NFX1, WDR27, SF3A1, ZHX2, PRELP, CBFA2T2, CACHD1, CRAMP1, CARINH, IL16, PRPF3, STX16, MAST4, PHF12, PLEKHA7, TRAK1, SF1, SUPT6H, MAVS, LENG8,
RAPGEF1, TCF7L2, VPS39, ANKS1A, IQSEC1, ATF7, USP36, A2M, KDR, HIF1AN, RGS6, ZNF662, SH3D19, LRCH1, NFE2L1, POLE, SCN4A, ARHGAP27, APBB2, TSHZ2, MTCL2, ADGRG1, CNTNAP3B, MED13L, PIGG,
ALS2CL, TPCN2, ZFP36L1, PDZD2, MECP2, WWC3, RNF38, CSPG4P12, FLT1, ADGRF5, POU6F1, MYO18A, DOCK1, PAN2, CDH5, NBPF19, ZNF587, OSBPL2, SLIT3, KAT6B, ITSN2, ZNF862, NOD1, N4BP2L2, SON
